Organism: Mus musculus
Source: Gene Ontology annotations
Aspect: biological process
Evidence codes: IBA biological aspect of ancestor; IDA direct assay; IEA electronic annotation; IMP mutant phenotype; ISO sequence orthology; ISS sequence or structural similarity; NAS non-traceable author statement

Genes annotated directly (26):
- Celf3 (CUGBP, Elav-like family member 3): involved in, ISS; IEA; ISO
- Celf4 (CUGBP, Elav-like family member 4): involved in, ISS; ISO
- Clns1a (chloride channel, nucleotide-sensitive, 1A): involved in, NAS PMID:11756452
- Dazap1 (DAZ associated protein 1): acts upstream of or within, IMP PMID:23636947 | involved in, IBA
- Eif4a3 (eukaryotic translation initiation factor 4A3): acts upstream of or within, IMP PMID:18480465
- Hmx2 (H6 homeobox 2): acts upstream of or within, IMP PMID:23636947
- Hspa8 (heat shock protein family A (Hsp70) member 8): acts upstream of or within, IMP PMID:23636947
- Lmntd2 (lamin tail domain containing 2): acts upstream of or within, IMP PMID:23636947
- Ncbp1 (nuclear cap binding protein subunit 1): involved in, IEA; ISO
- Nup98 (nucleoporin 98): involved in, ISS; ISO
- Obi1 (ORC ubiquitin ligase 1): acts upstream of or within, IMP PMID:23636947
- Prdx6 (peroxiredoxin 6): involved in, ISO
- Prdx6b (peroxiredoxin 6B): involved in, ISO
- Prmt5 (protein arginine N-methyltransferase 5): involved in, NAS PMID:11756452
- Prpf19 (pre-mRNA processing factor 19): acts upstream of or within, IMP PMID:18480465
- Rbmxl1 (RNA binding motif protein, X-linked like-1): involved in, ISS
- Rps6kb1 (ribosomal protein S6 kinase B1): involved in, IEA; ISO
- Slc39a5 (solute carrier family 39 (metal ion transporter), member 5): acts upstream of or within, IMP PMID:23636947
- Slirp (SRA stem-loop interacting RNA binding protein): involved in, IBA
- Snrnp70 (small nuclear ribonucleoprotein 70 (U1)): acts upstream of or within, IMP PMID:23636947
- Snw1 (SNW domain containing 1): involved in, ISS; ISO
- Thrap3 (thyroid hormone receptor associated protein 3): involved in, ISS; IEA; ISO
- Tra2a (transformer 2 alpha): acts upstream of or within, IDA (has input Tra2a) PMID:22194695
- Tra2b (transformer 2 beta): acts upstream of or within, IMP (occurs in brain; positively regulates mRNA splicing, via spliceosome) PMID:22194695; IDA (positively regulates mRNA splicing, via spliceosome) PMID:22194695 | involved in, ISS; ISO
- Wdr77 (WD repeat domain 77): involved in, NAS PMID:11756452
- Zfp64 (zinc finger protein 64): acts upstream of or within, IMP PMID:23636947

Complexes and other annotated entities (1):
- Methylosome: involved in, NAS PMID:11756452

Further genes annotated to more specific terms (5):
Eif1 Exosc10 Upf1 Upf3a Upf3b

GO term: positive regulation of mRNA splicing, via spliceosome
Any process that activates or increases the rate or extent of mRNA splicing via a spliceosomal mechanism.
Identifier: GO:0048026
Synonyms: positive regulation of nuclear mRNA splicing, via spliceosome; up regulation of nuclear mRNA splicing, via spliceosome; up-regulation of nuclear mRNA splicing, via spliceosome; upregulation of nuclear mRNA splicing, via spliceosome
Parent terms: is a positive regulation of RNA splicing; is a regulation of mRNA splicing, via spliceosome; is a positive regulation of mRNA processing
Regulates: positively regulates mRNA splicing, via spliceosome
Child terms with annotated genes: positive regulation of mRNA cis splicing, via spliceosome (5)
